Organism: Homo sapiens
Source: Enrichr library ENCODE TF ChIP-seq 2015
Set type: target genes near binding peaks of a transcription factor in ChIP experiments
Resource: http://genome.ucsc.edu/ENCODE/downloads.html

Genes (1410):
AACS AAGAB ABAT ABCC5 ABCD1 ABHD1 ABHD13 ABHD17C ABHD5 ABR ABT1 ABTB3 ACAD9 ACAT1 ACBD3 ACER2 ACO1 ACOX1 ACP2 ACSF3 ACSS3 ACTR10 ACTR2 ADAM19 ADAM28
ADAMTS17 ADCK5 ADGRG6 ADGRV1 ADHFE1 ADRA2A AEN AGO1 AHNAK2 AIFM1 AKAP17A AKR7A2 ALAS1 ALCAM ALDH1B1 ALDOC ALKBH4 AMACR AMDHD2 AMOTL1 ANAPC7 ANKRD31 ANXA11 AP3B2 APBA3
APEH APEX1 APOOL ARAP2 ARC ARF1 ARF3 ARFGAP1 ARHGDIA ARHGEF18 ARHGEF19 ARHGEF39 ARHGEF5 ARID5A ARL14EP ARL2BP ARL3 ARL4D ARL6IP5 ARMC1 ARMCX1 ARMCX2 ARNT ARPC2 ARPC3
ARRDC2 ARSG ARX ASAH2B ASB1 ASB13 ASB8 ASPH ATAD1 ATAD2B ATE1 ATG4D ATP12A ATP1B2 ATP5F1D ATP5F1E ATP5ME ATP5PO ATP6V0A2 ATP6V1C1 ATP6V1G1 ATPAF1 ATPAF2 ATRIP ATXN1L
AUNIP AVPI1 B3GALT5-AS1 B4GALNT4 BAD BAP1 BASP1 BBS1 BCAS2 BET1 BID BIRC5 BLMH BMAL1 BNIP3 BNIP3L BPGM BPHL BPNT2 BRCA1 BRD9 BRF2 BRK1 BTBD10 BTBD2
BTBD3 BUB1 C11orf71 C11orf96 C12orf56 C14orf93 C18orf32 C1D C1orf35 C1orf52 C1orf74 C1QL4 C1RL C22orf23 C2CD4B C7orf25 CA12 CA8 CALB2 CALM1 CAMK1G CAMSAP1 CANT1 CAPRIN1 CARINH
CARS1 CBX4 CC2D2B CCDC121 CCDC13 CCDC134 CCDC137 CCDC138 CCDC180 CCDC32 CCDC69 CCDC71 CCDC9 CCNL2 CCT5 CCT6A CD164L2 CD24 CD2BP2 CD46 CDC25C CDH1 CDH24 CDK11A CDK11B
CDKN1A CDKN1C CDKN2B CEBPG CEBPZ CEMIP CENPL CEP112 CEP131 CEP295 CEP70 CES2 CFAP119 CFAP20DC CFAP410 CHAMP1 CHCHD2 CHCHD3 CHD2 CHD4 CHD9 CHST8 CHSY1 CHUK CIAO2B
CILP2 CINP CIRSR CKMT2 CLASRP CLCN7 CLEC16A CLIP2 CLPSL2 CLSTN2 CLUHP3 CMC1 CNIH4 CNOT11 CNST CNTNAP3 COA1 COASY COG8 COL1A1 COL22A1 COL25A1 COMMD4 COPB1 COPB2
COPG2 COPS7B COPS9 COQ5 CORO1C COX17 COX6A1 COX6B1 COX7B CPOX CPSF2 CPSF4 CR2 CRABP1 CREB3 CREBL2 CRISPLD1 CRLS1 CROT CRY1 CSKMT CSNK1A1P1 CSRNP1 CSRNP3 CST3
CSTF2 CSTF3 CSTPP1 CTDSPL2 CWC22 CXXC4 CYFIP1 CYP27A1 CYP2S1 CYP46A1 D21S2088E DAAM2 DARS1 DARS2 DAW1 DCAF10 DCAF15 DCPH1 DDA1 DDIAS DDOST DDX10 DDX23 DDX24 DDX27
DDX54 DDX60L DEF8 DELE1 DHCR24 DHDDS DHDH DHRS11 DIAPH3 DICER1 DIPK1B DISP1 DKC1 DLST DMAC2L DMAP1 DMXL2 DNAAF5 DNAH14 DNAJB1 DNAJC10 DNAJC25 DNAJC25-GNG10 DNAJC28 DNAJC30
DNASE1L1 DNM1 DNMT3A DNTTIP1 DOK4 DPH1 DPP9 DPPA4 DPY19L4 DPYSL3 DRG1 DSCC1 DSG2 DTL DTNA DUS4L DXO DYNC1LI2 DYNLRB1 E2F4 E2F6 E2F7 E4F1 ECH1 ECHS1
EDC4 EEFSEC EFCAB14 EFCAB7 EHD1 EI24 EIF2AK2 EIF2AK4 EIF2B1 EIF2B3 EIF2B4 EIF3F EIF4ENIF1 EIF5B EIPR1 ELAC2 ELAVL3 ELF3 ELOF1 ELP4 EMC2 EMC7 EMG1 ENO4 ENTPD7
EPHA4 EPHB1 EPHB2 EPHB3 ERCC3 ERI3 ERLIN2 ERO1B ERRFI1 ESRRA ESYT3 ETF1 ETFA ETS1 EXOC2 EXOSC1 EXOSC8 EXTL1 EZR FAHD2B FAM114A2 FAM117A FAM131A FAM13A FAM171B
FAM218A FAM220A FAM227B FAM234B FAM27C FAM43A FAN1 FANCC FANCD2 FANCI FARSA FASTKD4 FBF1 FBXL3 FBXO10 FBXO32 FBXO34 FBXW9 FDPS FES FGFR1OP2 FGFR2 FH FKBP14 FKBP1A
FKBP1A-SDCBP2 FKBP7 FKTN FLAD1 FLJ39080 FLOT2 FLT3 FMN2 FN3KRP FNDC1 FOXK1 FOXO1 FPGT FPGT-TNNI3K FSAF1 FSIP1 FYRD1 FZD1 G2E3 GABARAPL2 GABPB1-IT1 GADD45G GAK GAL GALNT4
GAS2L3 GATAD2B GATC GBA1 GDAP2 GDF15 GEM GFPT1 GFUS GGCT GINS1 GJA1 GLE1 GLI4 GLIPR2 GLMP GMDS GNA11 GNAO1 GNAS GNB1 GNB1L GNG10 GNL3 GNPAT
GNPTG GOLGA6L1 GOLGA6L10 GOLGA6L5P GOLGA6L6 GOLGA6L9 GOLGA8CP GOLGA8EP GOLGA8F GOLGA8G GOLGA8IP GON7 GORAB GOSR2 GPAT4 GPATCH2L GPBP1 GPN3 GPS2 GPX4 GPX8 GRB14 GRHPR GRM7 GSTT1
GTF2H1 GTF2H2 GTF2H2B GTF2H2C GTF2H3 GTF3C5 GUSBP2 H2AC25 H4C13 H4C3 H6PD HAAO HABP4 HARS2 HAS3 HAUS5 HDAC4 HDAC7 HEATR1 HEBP2 HECA HELQ HES1 HIF1AN HIGD2B
HJURP HLA-L HLCS HNRNPF HNRNPUL1 HPCAL1 HPCAL4 HPS3 HPS6 HSBP1 HSD17B10 HSF1 HTATSF1 HTT HUS1 HYKK IARS1 IDE IDI1 IFI30 IFNAR1 IFT56 IFT70B IFTAP IGFBP5
IGFBPL1 IGHMBP2 IKZF5 IL10RA IL13RA1 IL17RC ILF2 ILKAP ILRUN ING3 INPP5E INPPL1 INTS1 INTS5 INTS6L INTS7 INTU IPPK IQCB1 IRF1 IRF2BPL ISM1 ITFG1 ITGB3BP ITSN2
JMJD6 JPX JUNB KANSL3 KAT6B KCND2 KCNG1 KCNJ2-AS1 KCNK5 KCNMB4 KCNN3 KCNQ1 KCNQ1OT1 KCTD12 KDM4B KDM4C KHDRBS1 KIF16B KIF18A KIF1B KIF4A KIF5A KIF5C KIF7 KLF10
KLF16 KLF4 KLHDC7A KLHL26 KNL1 KRABD3 KRIT1 L2HGDH L3HYPDH L3MBTL2 LAD1 LAMA2 LAMC1 LAMP1 LAP3 LAS1L LCMT1 LDHD LDLR LENG9 LGALS3BP LGALS8-AS1 LHFPL1 LHFPL4 LIMA1
LNX1 LOC100130691 LOC100131067 LOC100287015 LOC100287765 LOC100288069 LOC100288428 LOC100499484 LOC100505549 LOC100505687 LOC100505876 LOC100505894 LOC100506207 LOC100506428 LOC100506649 LOC100506844 LOC100507266 LOC100507564 LOC253039 LOC257396 LOC283104 LOC283481 LOC284385 LOC339290 LOC374443
LOC375190 LOC375196 LOC389033 LOC391322 LOC401588 LOC440288 LOC550643 LOC554206 LOC644656 LOC645166 LOC646626 LOC646762 LOC653061 LOC654342 LOC728407 LOC728752 LOC729176 LOC729234 LOC729668 LOC730091 LOXL1 LPAR2 LPAR4 LPP LRP12
LRRC20 LRRC40 LRRIQ3 LRRTM3 LSM1 LSM4 LTN1 LTO1 LUC7L3 MAD2L1 MAGEL2 MAGOH MAML1 MAN2B1 MANSC1 MAP3K1 MAP3K13 MAP7D1 MAPK14 MARCHF8 MARF1 MARS2 MAU2 MAX MBD5
MBD6 MCAT MCEE MCM10 MCM8 ME1 MECR MED15 MED23 MEGF11 MELK MERTK MET METRNL METTL14 METTL23 METTL26 METTL5 MFN1 MFSD12 MFSD2A MGAT4B MICOS10 MICOS10-NBL1 MID1IP1
MIEN1 MIF4GD MIOS MIR1181 MIR1538 MIR4469 MIR4707 MIX23 MKRN2 MLF1 MLXIP MLYCD MMACHC MMP17 MMS22L MMUT MNS1 MOB3A MOXD1 MPHOSPH10 MPHOSPH6 MPHOSPH8 MPV17 MRFAP1 MRGBP
MRPL20 MRPL21 MRPL32 MRPL33 MRPL37 MRPL43 MRPL55 MRPS11 MRPS12 MRPS16 MRPS21 MRPS27 MRPS31 MRPS33 MSTO1 MTCL3 MTERF1 MTHFSD MTMR14 MTMR3 MTRR MXI1 MYBL1 MYH14 MYO5B
MYO5C NAA20 NAALAD2 NAGA NANS NAT10 NAT14 NBAS NBEA NBPF3 NCAM1 NCKIPSD NCOR1 NDOR1 NDUFA1 NDUFAF1 NDUFAF5 NECAB3 NELFB NEU3 NEUROD4 NFE2 NFE2L3 NFIA NFKBID
NFRKB NGRN NIPA2 NKAPD1 NMD3 NME6 NOAZFP NOB1 NOL6 NOL8 NOP10 NOP2 NPC1 NPM3 NPPC NPTX1 NPTX2 NR4A3 NRARP NRBP1 NRN1L NRP2 NSF NSMCE3 NSUN3
NSUN6 NTF3 NUDT16L2P NUDT21 NUDT9 NUF2 NUP107 NUP85 NXF1 OAT OCRL OIP5 OIP5-AS1 OLA1 OMA1 OR7E5P ORC3 OSGEP OSTM1 OXR1 PACSIN1 PADI2 PAFAH1B2 PAGR1 PAK4
PAN3-AS1 PANK4 PANX1 PARG PARK7 PARPBP PATJ PAXBP1-AS1 PBXIP1 PCDH8 PCDHB13 PCID2 PCK2 PCMTD2 PCNA-AS1 PCNT PCP4L1 PCSK5 PDAP1 PDCD7 PDE12 PDE5A PDIA4 PDIA5 PDP2
PDZD8 PEAK1 PEDS1 PEDS1-UBE2V1 PER1 PES1 PEX11G PEX3 PFDN1 PGM3 PGPEP1 PGS1 PHB2 PHF14 PHIP PHLDA3 PI4K2B PI4KA PIGV PIK3C3 PIK3R1 PILRB PIP4K2A PIP4K2C PIP4P1
PKIG PKMYT1 PLA2G3 PLA2G6 PLAGL2 PLAU PLCB3 PLEKHA8 PLEKHH1 PLIN5 PLK1 PLK5 PLXNA3 PLXNB2 PMPCA PNMA6A POFUT2 POLDIP2 POLE POLR2B POLR2C POLR2E POLR2F POLR2J POLR2J4
POLR3F POLR3H PON2 POU3F1 POU4F1 PPA1 PPARD PPCS PPIB PPIF PPM1E PPP1R16B PPP1R2B PPP1R3F PPP1R42 PPP2CB PPP2R1B PPP3CC PPP4R3A PRCC PREB PRIM2 PRKAB1 PRKCI PRKRA
PRKY PRMT5 PRMT7 PRMT9 PROSER2 PRPF18 PRSS23 PRX PSAT1 PSMA5 PSMB6 PSMC6 PSMD4 PSTPIP2 PTER PTP4A2 PTPN3 PTPN6 PTPRF PTPRJ PTPRM PTRH2 PUDP PURB PYCR2
QRSL1 R3HCC1 RAB19 RAB31 RAB40C RAB4A RAB8A RABEP1 RABGGTB RABL2A RABL2B RAD52 RADX RAMAC RASGRP1 RASL10B RASL11B RASSF5 RBBP5 RBBP8NL RBM11 RBM18 RBM23 RBM38 RBM4
RBMS1 RBPMS RBSN RECQL RECQL4 REEP6 RELT RESF1 REST REXO2 RFT1 RGPD4 RGPD5 RHBG RHOT2 RHOV RHPN2 RIBC2 RIPK2 RIT1 RLF RND3 RNF113A RNF115 RNF149
RNF43 RNGTT RNMT ROGDI ROR1 RP1-177G6.2 RPAP2 RPE RPL14 RPL18 RPL26 RPL28 RPL9 RPLP1 RPRD1A RPS26 RPS6KB1 RPS9 RPUSD4 RRM1 RRM2 RSAD1 RTF2 RTL8B RUVBL1
SACK1D SAFB SAMM50 SAP18 SAP30BP SAP30L-AS1 SASS6 SAT1 SBK1 SBNO2 SCAMP5 SCRN3 SCYL3 SDHAP3 SDHB SEC22A SELENBP1 SELENOP SEMA3G SEMA6A SEMA7A SERAC1 SETD4 SETDB1 SF3B5
SGPL1 SH2B3 SH3GL1 SHARPIN SIK1 SIK3 SIN3B SKA1 SKIC8 SKIDA1 SKIL SLAIN1 SLC12A7 SLC25A11 SLC25A16 SLC25A22 SLC25A25 SLC25A3 SLC25A4 SLC25A44 SLC26A2 SLC26A6 SLC29A3 SLC30A6 SLC35B3
SLC35F3 SLC35F6 SLC35G1 SLC37A2 SLC38A10 SLC38A6 SLC39A9 SLC50A1 SLC6A11 SLC7A6 SLC9B1 SMAD6 SMARCD1 SMG9 SMIM11 SMIM20 SMIM26 SMNDC1 SMOC1 SMOX SMYD4 SNF8 SNHG1 SNHG8 SNRK
SNX13 SNX15 SNX18 SNX19 SNX27 SOD1 SOX10 SOX3 SOX9 SPAG16 SPAG5 SPAG8 SPATA4 SPATA7 SPC24 SPICE1 SPIN3 SPOCD1 SPOCK1 SPRY1 SPSB1 SPTBN1 SRFBP1 SRP68 SRSF1
SRSF11 SS18L2 SSR2 SSR3 ST3GAL3 ST3GAL6 ST6GALNAC6 ST8SIA4 STAT2 STAU1 STC1 STEAP2 STK11 STK36 STMP1 STOML2 STX11 STXBP2 STXBP4 SUN1 SUPT4H1 SURF2 SURF6 SUSD3 SUV39H1
SYAP1 SYN3 SYNE4 SYNGR2 SYNM SYNPO2 SYTL2 TAB1 TACC3 TACO1 TAF11 TAF12 TAF1A TAF8 TATDN3 TBC1D13 TBC1D7 TBC1D8B TBL1Y TBL3 TBPL2 TCIRG1 TCTN2 TEFM TFAM
TFB1M TFIP11 TFPT THADA THAP1 THAP2 THEMIS2 THOC1 TIAL1 TIFA TIGD3 TIGD7 TIMM22 TIMM29 TIMM44 TIMP2 TIPARP TIPRL TJAP1 TK1 TM7SF2 TMEFF2 TMEM106C TMEM115 TMEM126A
TMEM131 TMEM134 TMEM14A TMEM161A TMEM161B TMEM184C TMEM186 TMEM203 TMEM214 TMEM260 TMEM267 TMEM74 TMEM97 TMPRSS12 TNFRSF1B TNFSF9 TNRC18 TOGARAM1 TOMM22 TOMM40L TOMM7 TOR1A TOR1AIP2 TOR1B TPD52L1
TPX2 TRAFD1 TRAPPC13 TRAPPC2L TRAPPC3 TRIAP1 TRIP4 TRMT10C TRMT5 TRMT61B TRO TSGA10IP TSR2 TSR3 TSTD1 TTBK2 TTC1 TTC23L TTC27 TTK TTLL4 TTPAL TUBA4A TUBA4B TUBB2A
TUBB2B TUBB6 TUBGCP6 TUFM TUSC2 TWF2 TXLNGY TXNRD2 TYW2 UBA1 UBE2E2 UBE2G2 UBE2T UBE3C UBE4A UBR1 UBR4 UBXN1 UCK1 UCKL1 UGGT1 ULBP3 ULK1 UNC13B UPK3A
UQCRC2 UQCRQ URB1 USHBP1 USO1 USP10 USP12 USP3 USP30 USP44 UTP23 VAMP4 VANGL1 VASN VAT1L VCPKMT VDAC3 VKORC1L1 VMP1 VPS33B VPS37D VPS39 VPS8 VTA1 VWA5A
WASHC2A WASHC4 WBP11 WDCP WDPCP WDR3 WDR48 WDR70 WDR76 WDR89 WDR91 WFDC3 WLS XKRX XPC XPO7 XRRA1 YAE1 YJU2B YKT6 YLPM1 YWHAB ZBED5 ZBTB16 ZBTB26
ZBTB40 ZBTB43 ZBTB49 ZC2HC1A ZC3H12A ZC3H18 ZCCHC9 ZCRB1 ZDBF2 ZDHHC7 ZFP42 ZFP82 ZFYVE1 ZFYVE9 ZKSCAN7 ZKSCAN8 ZMAT1 ZMYM1 ZNF106 ZNF12 ZNF14 ZNF142 ZNF148 ZNF155 ZNF16
ZNF174 ZNF202 ZNF211 ZNF22-AS1 ZNF226 ZNF227 ZNF25 ZNF251 ZNF26 ZNF266 ZNF283 ZNF296 ZNF321P ZNF324B ZNF333 ZNF34 ZNF346 ZNF347 ZNF35 ZNF354A ZNF354B ZNF408 ZNF445 ZNF484 ZNF491
ZNF501 ZNF502 ZNF503 ZNF511 ZNF526 ZNF554 ZNF580 ZNF582 ZNF585A ZNF589 ZNF593 ZNF605 ZNF619 ZNF620 ZNF621 ZNF660 ZNF674 ZNF696 ZNF703 ZNF707 ZNF71 ZNF726 ZNF74 ZNF75A ZNF76
ZNF770 ZNF836 ZNF843 ZNF845 ZSCAN16 ZSCAN2 ZSCAN22 ZSCAN30 ZSWIM4 ZWINT

Gene list: TAF1 H1-hESC hg19
